Organism: Homo sapiens
Source: DGIdb

Targets (5):
- ACHE (acetylcholinesterase (Yt blood group)): inhibitor; ChEMBL, GuideToPharmacology, TEND, TTD, TdgClinicalTrial
- APOE (apolipoprotein E): PharmGKB
- BCHE (butyrylcholinesterase): inhibitor; ChEMBL, GuideToPharmacology, TEND, TdgClinicalTrial
- CHRNA7 (cholinergic receptor nicotinic alpha 7 subunit): PharmGKB
- PRKCE (protein kinase C epsilon): PharmGKB

Compound: RIVASTIGMINE
